microRNA set: NONMMUG020823
Species: Mus musculus
Database: miEAA, NPInter mature

microRNAs (11):
- mmu-miR-141-3p
- mmu-miR-200a-3p
- mmu-miR-22-3p
- mmu-miR-329-3p
- mmu-miR-342-3p
- mmu-miR-362-5p
- mmu-miR-377-3p
- mmu-miR-532-5p
- mmu-miR-6339
- mmu-miR-6386
- mmu-miR-98-5p
